# decreased protein targeting to vacuole, with protein secreted

Organism: Schizosaccharomyces pombe
Source: PomBase single-locus phenotype annotations

A cell phenotype observed in the vegetative growth phase of the life cycle in which protein targeting to the vacuole occurs to a lower extent than normal, and some of the protein is secreted.

Genes whose perturbation gives this phenotype (3):
- SPOM_SPBC1709.03 (uncharacterized protein): vps3844-delta2-318 (partial_amino_acid_deletion, Not assayed or wild type, Substance quantification) PMID:39477503; vps3844-delta386-408 (partial_amino_acid_deletion, Not assayed or wild type, Substance quantification) PMID:39477503; vps3844delta (deletion, Substance quantification) PMID:39477503; 1 more
- vps33 (tethering complex ATP-binding subunit VPS33): vps33delta (deletion, microscopy) PMID:12868054
- vps901 (guanine nucleotide exchange factor Vps901): vps901-D296A (amino_acid_mutation, Not assayed or wild type, microscopy) PMID:22484924; vps901delta (deletion, Western blot assay) PMID:22484924

Identifier: FYPO:0005547
Synonyms: decreased protein targeting to vacuole, with protein secreted, during vegetative growth; reduced protein targeting to vacuole, with protein secreted
Parent terms: is a abnormal protein targeting to vacuole
